store-operated calcium channel activity
Rattus norvegicus, Gene Ontology annotations

A ligand-gated ion channel activity which transports calcium in response to emptying of intracellular calcium stores.

Identifier: GO:0015279
Parent terms: is a calcium channel activity
Aspect: molecular function
Evidence codes: IBA biological aspect of ancestor; IEA electronic annotation; IMP mutant phenotype; ISO sequence orthology; ISS sequence or structural similarity

Genes annotated directly (12):
- Orai3 (ORAI calcium release-activated calcium modulator 3): enables, IBA; ISO
- Stim2 (stromal interaction molecule 2): enables, ISO
- Trpc6 (transient receptor potential cation channel, subfamily C, member 6): enables, ISO
- Xndc1n (XRCC1 N-terminal domain containing 1, N-terminal like): enables, IBA; ISO
- Trpc2 (transient receptor potential cation channel subfamily C member 2): enables, IBA; ISO
- Orai1 (ORAI calcium release-activated calcium modulator 1): enables, IMP PMID:21389210; ISS; IBA; ISO
- Orai2 (ORAI calcium release-activated calcium modulator 2): enables, ISO
- Trpc1 (transient receptor potential cation channel, subfamily C, member 1): enables, ISS; IBA; ISO
- Trpc3 (transient receptor potential cation channel, subfamily C, member 3): enables, ISS; IBA; IEA; ISO
- Trpc7 (transient receptor potential cation channel, subfamily C, member 7): enables, IBA
- Stim1 (stromal interaction molecule 1): enables, IMP PMID:21389210
- Trpc4 (transient receptor potential cation channel, subfamily C, member 4): enables, ISS; IBA; ISO

Shown not to apply (2):
- Trpc2 : enables, ISO
- Xndc1n : enables, ISO
